Organism: Homo sapiens
Source: Enrichr library Jensen DISEASES
Set type: genes associated with a disease
Resource: http://diseases.jensenlab.org/

Genes (20):
STAB2, CLPB, PDE6B, AIM2, MAN2B1, PPP1R14A, CASP1, MTHFS, MYD88, TLR2, SECTM1, SCGB1D1, PDP1, PGM5, HSPE1, FTL, TTC1, HSPD1, LAMP1, DNAJC9

Set: Tularemia
